SOX11 (SRY-box transcription factor 11)
Homo sapiens, ChEA3 tissue library, hematopoietic

Content: genes co-expressed with the factor in samples of this tissue

Co-expressed genes (300):
RP4-569D19.5, SPATA4, HEPACAM, TTC28, EYA1, MIXL1, BTBD9, CXCL14, PCDHGA10, MSX1, RP13-93L13.2, BTBD7P1, PLCE1, AC006509.7, NEUROD1, GABBR2, ZNF688, GPM6A, RP11-179A10.2, NABP1, FAM107A, WI2-2221J1.1, SHOX, NEUROD2, SLC60A2P1,
RPSAP48, OR5BP1P, RP11-93O17.2, RP11-111N20.4, FADS3, PRELID1P2, RP11-380I20.2, RP11-111A24.1, RP11-44M6.3, ELOCP10, ELOCP34, RP11-628J14.1, AGPAT5P1, AC007557.5, AC137527.2, DNM1P48, RP11-153F5.2, SLITRK4, PHB1P14, RP13-34L8.8, MTND5P22, AC006335.10, MRPS17P3, SLC25A1P2, ELOCP4,
PPARA, CTB-147N14.7, AC009947.2, AC063956.1, AC063956.2, DLX6, RP11-529J17.5, IGHVII-62-1, RP11-17E15.1, FXYD6P3, RP11-627K11.5, RP11-507A3.1, AC087499.8, AC087651.1, AC005042.1, AC006499.9, AC007322.5, AC008622.1, AC008641.1, AC011380.1, AC012363.1, AC016734.1, AC018902.1, AC022210.1, AC026449.1,
AC055866.1, AC069499.1, AC073130.2, AC091304.1, AC098784.1, AC104581.1, AC105009.1, AC126407.1, AL049872.1, AL138751.1, AL158839.1, AL356135.1, AP001888.1, CR759815.1, CR847794.1, CT476828.15, CT476828.7, CT476828.8, CTD-2031P19.4, GU182354.5, GU182358.3, HCG19P, IGHD1-1, IGHD1-14, IGHD1-20,
IGHD1-26, IGHD1-7, IGHD1OR15-1A, IGHD1OR15-1B, IGHD2-21, IGHD4-11, IGHD4-17, IGHD4-23, IGHD4-4, IGHD4OR15-4A, IGHD4OR15-4B, IGHD5-12, IGHD5-18, IGHD5-24, IGHD5-5, IGHD5OR15-5A, IGHD5OR15-5B, IGHD6-13, IGHD6-19, IGHD6-25, IGHD6-6, IGHD7-27, IGHV1OR16-2, IGHVIII-22-2, KRT18P53,
NMTRS-TGA3-1, RP1-66C13.2, RP11-145M9.2, RP11-157B13.10, RP11-23E10.5, RP11-324E6.8, RP11-395E19.5, RP11-432M8.4, RP11-435I10.6, RP11-467N20.8, RP11-552E4.4, RP6-166C19.17, RP6-166C19.18, RP6-166C19.20, RP6-166C19.23, RPL41P5, TRBD1, TRDD1, TRDD2, TRDD3, TSPY16P, USP9YP22, USP9YP24, WI2-1043J20.1, GS1-388B5.8,
TSPY21P, CH17-184J24.5, RP11-483E23.12, RP11-536P16.11, CTD-2057D4.2, CT47A6, RP13-177J6.1, RP13-177J6.2, RP11-105L10.1, RP5-1193P9.2, TSPY18P, TSPY19P, TRAPPC2P9, ELOCP13, CTD-2579N5.4, RP1-37N7.7, RP11-42I10.3, RP11-485B17.12, CYP3A137P, KRTAP9-11P, CH17-223I5.7, AC010154.2, RP13-359K18.1, DUX4L12, GU182354.3,
RP11-492L8.1, KRTAP5-14P, RP4-608O15.3, RP11-790L1.3, RP11-1236K1.11, AL135842.1, AP000351.4, KSR1P1, RPS27AP14, PRAMEF28P, RP11-932O9.3, RP1-232L24.5, RP11-564H18.1, RP11-75A5.1, RP11-568A7.1, REXO1L4P, RP1-202I21.3, RP6-166C19.12, RP6-166C19.13, RP6-166C19.15, RP6-166C19.16, RP6-166C19.19, RP6-166C19.21, RP11-373F14.2, RP5-1014O16.9,
DEFB130A, RP11-1236K1.1, RP5-944M2.4, RP1-107N3.2, RP11-726G23.8, RP11-167H9.1, RP11-160K17.1, RP11-700E23.3, RP11-113I24.1, GU182353.5, PLA2G12AP2, USP9YP8, ELOCP17, ELOCP5, GU182355.5, RP11-657G5.2, RP1-138A5.2, RP11-1437A8.7, RP11-23E10.7, RP5-901A4.5, CTD-2194M22.1, BICC1, RP11-248E9.4, AC004386.3, GU182352.6,
RP1-209B9.2, AL133475.1, RP11-144A16.4, IGHVIII-5-1, OR9G2P, RP11-521D12.4, RP11-450H5.4, CTC-457E21.7, RP11-475F14.1, ELOCP11, ELOCP16, AC007274.5, RP11-468N14.8, RP11-14J16.1, RP11-295P22.3, AC009518.3, RP3-393B19.1, RP11-121C1.1, RP4-667H12.4, MTCO3P46, RP11-148O7.2, TRIM60P10Y, RP11-468N14.7, RBM22P7, WBP1LP5,
AC006445.1, RP11-37O16.8, CRPP1, TAAR7P, IGHVIII-25-1, RCC2P2, HMGN1P34, VN1R70P, ARL5AP1, RP11-488I4.2, AC009121.1, HLA-DQB3, RP11-80F22.16, HLA-N, RP11-484M3.5, RP5-1021I20.7, HNRNPA1P54, RP11-510N19.3, DEFB117, CTD-2331H12.9, MTND1P1, AC007274.2, IGHD2OR15-2A, IGHD2OR15-2B, RP11-366N18.2,
MEF2AP1, TSPY24P, HSPE1P24, RP11-1437A8.2, GS1-388B5.6, CH17-184J24.3, CH17-184J24.4, CH17-220P3.1, CH17-220P3.2, CH17-220P3.3, IGKV3-34, REXO1L9P, GAPDHP53, AC006328.9, CYP2C59P, OR5AQ1P, REXO1L5P, AC073465.2, RP3-380C13.2, RP11-147B8.3, MTND4LP3, RP11-575N15.1, RBMY2XP, RP1-302D9.5, RP11-163O19.3
